microRNA set: Tsc1
Species: Mus musculus
Database: miEAA, NPInter precursor

microRNAs (2):
mmu-mir-23b mmu-mir-23a
